GO term: elongation factor-2 kinase activity
Species: Gallus gallus
Database: Gene Ontology annotations
Description: Catalysis of the reaction: ATP + [elongation factor 2] = ADP + [elongation factor 2] phosphate.
Identifier: GO:0004686
Synonyms: eEF-2 kinase activity
Parent terms: is a calcium/calmodulin-dependent protein kinase activity
Aspect: molecular function
Evidence codes: IEA electronic annotation

Genes annotated directly (1):
- EEF2K (eukaryotic elongation factor 2 kinase): enables, IEA
